catenin complex (GO:0016342)
Caenorhabditis elegans, WormEnrichr library GO Cellular Component AutoRIF

Set type: genes linked to the term through PubMed papers that mention both

Genes (69):
mdt-6, lit-1, lig-4, let-23, gsk-3, frk-1, pha-4, unc-2, dsh-2, lin-39, lin-1, pqm-1, ajm-1, dyb-1, mxl-2, deb-1, mdl-1, casy-1, hmp-2, hmp-1, med-1, apr-1, skn-1, hmr-1, mab-5,
sax-7, vab-9, end-1, ttx-3, let-19, pop-1, C25G6.3, rme-1, bar-1, vha-20, wve-1, mig-5, unc-94, cav-2, let-413, lin-25, lin-18, daf-16, eor-1, pal-1, elt-7, dpy-22, eor-2, tlp-1, elt-2,
srgp-1, rsa-2, wrm-1, mom-4, pry-1, egl-20, elt-3, ceh-13, ctn-1, sur-2, sys-1, slo-1, lin-12, nhr-31, dlg-1, mml-1, end-3, erm-1, zoo-1
